Factor: SREBF1 (sterol regulatory element binding transcription factor 1)
Organism: Homo sapiens
Source: ChIP-Atlas target genes
Method: ChIP-seq peaks within 1 kb of the transcription start site, averaged over public experiments; at most 1,000 genes are listed

Genes ranked by mean peak score (1000):
SREBF2, MRPS15, FASN, LDLR, SLC35E2A, RIMOC1, PANK3, INSIG1, FADS2, IDI1, STARD4, JUND, BHLHE40, HIF1A, GET4, ADIPOR2, FDPS, MTHFR, CLCN6, SLC35E2B, RAB5B, SREBF1, HMGCS1, FDFT1, MSMO1,
MTRNR2L2, SCD, UBE2B, CDKL3, SKAP2, SQLE, MVK, TIMM10B, ARFIP2, STX4, CYSTM1, PLA2G6, DVL2, KLF6, ACSL3, ZBTB40, PIP4P1, PRKCI, ILF3, RSU1, NPAS4, EIF4B, SLC71A1, RC3H2, HMGCR,
MTRNR2L8, NCKAP1, GNB2, CYP51A1, USP32, BAX, SNRPA, ACTMAP, RETSAT, DHCR7, PLD3, C19orf47, UVRAG, MVD, ACACA, GTPBP6, OSGEP, APEX1, CUTA, NAMPT, PICALM, RAB5A, EFHB, HSD17B7, POLG,
CLTC, ATP6V1G1, PCSK9, WDR62, THAP8, PIK3C2A, RRAGC, ANKRD13A, TADA1, UBAP2, CDIPT, LZTFL1, IQCH, AAGAB, SEMA4B, LAMP1, ACSS2, GZF1, PPIA, TAF15, PREPL, CAMKMT, ZNF84, TBC1D30, GNS,
ATF2, SLC25A44, MID1IP1, DBI, C2orf76, PPM1D, HEXA, ZNF513, CDC25C, PHF14, NPC1, OGA, NANP, FOXK2, FLCN, EIF3B, SOD2, MTMR14, HSD17B12, ULK4, AP5Z1, ZNF286A, PFDN4, FBXO31, CKS2,
PGP, WASHC2A, ARFGAP2, MAP1LC3B, TDG, PIKFYVE, HNRNPH2, RNASEK, FBXL12, CREBRF, ATP6V0D1, PKNOX1, PMVK, WBP2, TKT, FAM53C, POR, SPOCD1, FOXN2, SLC33A1, ATG101, WASHC2C, RSPRY1, PSME3IP1, GPR108,
SLC36A1, ZNF789, SLC25A3, IL10RB, SAE1, DDR1, PGD, DPP9, NAA50, ATP6V1A, DCTN4, DNMT1, NAA80, HYAL3, MYL12A, FUS, PARK7, ATP6AP1, FBXO33, WRAP53, TP53, ACLY, EED, UBE2Q1, CENPN,
LRPPRC, ECH1, RGPD2, RGPD1, LONRF1, ASAH1, VMP1, PTRH2, SLC25A40, DBF4, KLHL12, ZNF292, TRAPPC2L, GALNS, HSF1, SC5D, THOC6, HCFC1R1, COX5A, SPATC1L, TOM1L2, DRC3, ZNF219, WDR89, SDCBP,
PDXDC1, MCOLN1, SLC29A2, ACAT2, PNISR, SLC25A32, MGST1, DCAF13, WIPI1, PRSS22, PTBP1, SNAP29, PI4KA, CLN3, HYAL2, NR6A1, MAP3K7CL, TIPARP, SUPV3L1, CC2D1B, RNF181, DPYSL2, CYB5B, KIF3C, SREK1,
PTDSS1, MTERF3, U2SURP, UTP18, MBTD1, CD46, CCNT1, RPL27, RNF220, YY1AP1, DAP3, ZNF655, CCAR1, PIP4K2B, DBP, ZNF507, AFF4, COMMD4, UROS, BCCIP, PPP5D1P, CALM3, SDCBP2, TBC1D17, AKT1S1,
SUB1, LAMTOR1, CCSER2, LPCAT3, XKR7, TMEM248, BOP1, EMC2, PRR19, PAFAH1B3, STK35, LRRC37A3, CAPG, PIP5K1A, HTR5A, DHCR24, CHD2, TMEM53, ARMH1, ESCO1, NOL8, CENPP, RHBDD3, EWSR1, NEU1,
PSMC4, GLO1, MYO9B, HAUS8, TIGD5, EEF1D, CD164, ISG20, ETNK1, USP9X, WHR1, DXO, FOS, PIK3R3, ZNF687, BLOC1S1, UBE4B, NAPA, HEXIM1, ARFGEF2, ALDH4A1, UBAP2L, LTAP1, PPP1R13L, POLR1G,
PRDX2, PNN, MOCS3, DPM1, CSNK1G2, MTCH1, SPRING1, RNFT2, TADA3, ARPC4-TTLL3, ARPC4, PRRC2B, FAM117A, CAMK2D, TBX6, KAT7, RAB40C, NTAQ1, CNOT6, ATP6V1H, SRSF2, MFSD11, TMEM97, PHRF1, SP2,
RAB4B, RPL19, TMEM116, ERP29, USP37, CNOT9, AHCYL2, DOHH, SGO1, SPATA17, GPATCH2, GET3, CACUL1, UQCRC2, RAD9A, IFT52, CHMP4A, SCAND1, WASF2, ATG14, ATF7-NPFF, ATF7, RGL1, CDK4, ARPC5,
TSC2, NTHL1, TEX10, UQCRH, LRRC41, PDP2, TARDBP, TCP11L2, SNX15, C21orf91, BCL6, PTCD3, POLR1A, PRMT1, CELSR3, NUP107, DNAJC16, TRAF7, PSIP1, MYL12B, TMEM260, NDUFB1, CPSF2, RPL22, CDON,
SLCO4C1, MICOS13, HSD11B1L, C1orf159, KAT5, LSS, ZFAND3, TTLL5, ERG28, SMC3, RBM15, NCF1, NDST2, UFD1, CDC45, PRMT3, H3C15, H3C14, UQCRQ, GDF9, KMT2E, ZNF775, GPKOW, SLC35A5, ATG3,
PTDSS2, MYH15, LIN52, ALDH6A1, HDAC2, TRUB2, COQ4, MTRNR2L9, CBL, PLA2G3, GLRX5, VPS11, ANKHD1-EIF4EBP3, ANKHD1, MLH1, EPM2AIP1, RNMT, MIMS1, ZFYVE1, DNAAF3, TMEM71, HNRNPL, ZFP62, IRF9, GIPC1,
PRKDC, MCM4, UFSP2, KIAA0513, FAM110A, GSK3B, RXRA, ACSL1, CSNK2A1, OSBPL8, ADGRF3, DYRK1A, FLVCR1, TACC1, YJU2B, TSPAN4, RTN4, UIMC1, DPEP2, EXD1, CHP1, MRPS11, MRPL46, MACC1, PRMT5,
NRSN2, SCLY, GCDH, CHMP4B, SYVN1, C8orf44-SGK3, LEMD3, PRPF40A, ARL6IP6, CCT5, ATPSCKMT, JMJD8, BANP, CDKN1B, RMND5A, GTF2IRD2B, ATP8A1, IDH1, RDH11, GHDC, RNF103-CHMP3, SMARCD2, RPS27, CIPC, RMC1,
WASHC4, YARS1, S100PBP, RPN2, PRDM10, MROH8, TRMO, SLC25A36, DPM3, TOPORS, TZMP1, SELENOI, ALDOA, ZNF497, HPS5, GTF2H1, ANO10, ANKRD13D, VPS26A, ARRDC4, WDR74, MRPS18C, HELQ, STK11IP, KDM4C,
IFT74, SPNS1, SFR1, RPL23A, NDUFS7, SHPK, CTNS, TIMM17A, ENSA, ANKRD12, UCHL3, COMMD6, TRAPPC6A, BLOC1S3, PABPN1, DGAT2, LRRC58, PCLO, NLRP12, AKIRIN1, ZNF672, SHC1, CKS1B, TOGARAM1, MAPK6,
KLHL28, BAZ2A, BZW2, ANKMY2, TTC23L, LIN54, CENPE, RSPH14, ARLN, SYNE4, POLD2, FRAT1, PPP2R5A, PTP4A2, LSR, DHDDS, ZFYVE26, G3BP1, CFAP54, OR4N4C, POLR2L, ABHD16A, VPS4B, BZW1, BCAS3,
BCL2A1, ZC3H11A, UBQLN1, ERLIN2, NEK10, PDE12, ZNF165, CYB5R4, ZNF335, FKBP3, C19orf25, CADM2, TLR4, LRIF1, ME1, GTF2A1, GSTA4, CFAP221, SCAF1, RPL36AL, MGAT2, MGRN1, DISP3, EFCAB13, DISP2,
PRKACA, MARCHF8, EIF4A3, HNRNPC, TLR6, RAB21, CNOT10, SYNRG, CCL4L2, HNRNPA3, DENND4A, SLC25A6, SELENOW, PES1, TMEM14C, EFHC1, COPS5, ACAP2, NHERF1, PARP2, OR4M2, RPS20, USP28, FAM120B, HPS3,
ALG1, PRXL2A, HSDL1, DNAAF1, FAM227A, CBY1, H2BC21, H2AC20, SLC39A13, PPAN-P2RY11, PPAN, VPS33A, STK4, MTRNR2L6, SCAP, ATL2, NSDHL, CETN2, ASH1L, NOCT, TDRKH, ARHGAP21, EFCAB10, TLCD1, RBM25,
OXR1, USP15, TMEM258, FEN1, PCNX3, GLUL, CCL22, SH3TC1, ZNF300, VMA12, POLDIP2, TBC1D22A, PTOV1, ORC4, MBD5, SRI, BPTF, SLC61A1, ZAR1L, BRCA2, EIF2S2, MAX, CLIC1, WWP2, PPP1R12B,
EBP, CIC, IL4I1, SOS1, MAP1LC3B2, ALDOC, TULP3, SREK1IP1, CWC27, MRPS24, DRAP1, C11orf68, DYNLRB2, SCNM1, LYSMD1, KCNAB2, GPR137, SLC20A1, NFX1, CD300E, ANKRD17, HAPSTR1, GMFB, SSBP1, RPL35,
ARPC5L, SNRPC, CNOT1, PIPOX, IFIT3, MARCHF1, MOK, CDCA7L, SLC25A33, INSIG2, C17orf58, MPC2, DCAF6, PALB2, DCTN5, PPP1R7, PASK, RBBP6, USPL1, HMGB1, NBN, UCKL1, SLC12A4, ILF2, ARHGAP12,
INAFM2, CYCS, ACSL4, RPL5, STAT2, MZF1, PATL1, ZSWIM1, PSMD9, HPD, SLC67A1, FKBP5, KDM6A, FBRS, IQSEC3, MIA2, CLK3, USP36, TSSC4, SAP30, LCP1, LSM5, HACL2, RITA1, DDX54,
FOXJ1, VPS26C, DYNC2LI1, CYP4F2, ARID3A, TNFAIP1, IFT20, PEX39, STX6, NPC1L1, MS4A7, BIRC3, MORC2, NOTCH2NLC, WDR81, PWWP2A, HAGH, FAHD1, GXYLT1, EFTUD2, DNAAF19, TJP3, NUDCD3, HNRNPH1, WNT2B,
RAB28, ZDHHC5, CCDC146, YIPF6, MRPL20, SNX27, SMG7, NUP188, DOLK, H4C12, LENG1, RFX1, PHF20L1, VPS41, PACC1, MMUT, CENPQ, MTRNR2L10, WDR54, C2orf81, ARRDC3, SIRT2, NFKBIB, MRPL27, EME1,
SSBP2, SACM1L, RTF2, P2RY12, ZC3H7A, OAS3, PET117, KAT14, MAT2A, PTAR1, NUP214, NR1D1, GAA, SYNCRIP, STC2, SETDB2, PSMF1, OGFOD2, LUC7L2, EDDM3A, CCDC91, SNRPD2, RNFT1, QPCTL, NUTM1,
NOP10, DENND6A, CEP112, RBM6, CREM, ZNF669, TRAPPC3, FRAT2, NPC2, ISCA2, EHD1, TF, CLUH, KLF11, WDR25, WARS1, PDIA6, CDK6, SLC7A5, FYB1, CCNT2, SNRPF, AVL9, PRKCSH, ODAD3,
SIRT4, EIF2AK3, MCRS1, HDAC1, PLPBP, CDK13, TBL1X, POLR3E, POC1A, SNX17, EIF2B4, NRBF2, RPL12, LRSAM1, EXOSC8, PPEF2, VRK1, JOSD2, AP2S1, HNRNPD, CHCHD3, UBE2F, BROX, AIDA, UNK,
LTBR, HOMEZ, SETD5, RPS21, LRCH4, FBXO24, HDGFL2, CD163L1, CCL4, PGA3, SPATA12, RAB3GAP2, SDSL, SNRPE, FOXO3B, SF3B6, FAM228B, TRA2B, ZNF331, MICA, MANF, ATG16L2, SLC25A16, APOA2, TPD52L2,
SMG6, SIGLEC16, SLC2A3, CDK7, NME1-NME2, NME1, GMEB2, DYNLL1, OASL, SPG21, INAVA, DNAJB5, USP39, RIC8A, BET1L, CCDC174, CFLAR, MAPK14, TMEM91, SYN1, LARP4, B9D2, EPHA10, IPO4, DLAT,
SRPK2, TMEM115, CD300LF, QRICH1, DYRK1B, TNNI2, PPP1R12C, DYNC2H1, RFX7, TRMT2A, RANBP1, CALCOCO1, ATP6V0C, RAPGEF6, C3AR1, CDKN1A, ZNF529, PGA4, TIMM13, KLHL24, PPP2R5B, DAD1, QPRT, DYNC1LI1, RHPN1,
GLRA1, CDK20, PSMA1, E2F4, FEM1A, EXOG, MICU1, FBXL19, CFAP36, ACOT1, CYP20A1, SIK3, AP1S1, TMEM106A, BUD13, CTDSP1, YWHAZ, SF3B5, FAM20B, POLL, DPCD, TMX4, GALE, PRCP, ESD,
DDIAS, TMCO6, FMC1-LUC7L2, FMC1, SS18, HAX1, RELB, PTK2, ZNF692, SERGEF, RALY, CLDN1, SCAF11, MRPL24, ATP2B1, HES6, ZBBX, TNPO1, SYS1, UBE2O, AANAT, DNAJC28, TMEM59, THTPA, LSG1,
IGF2R, GPA33, CTU1, TSNAXIP1, RANBP10, GLIS2, TMEM14B, STAT3, MPV17L2, SLC23A2, PIK3CG, ZFP14, ABT1, ST3GAL5, NCKAP1L, WDR35, TCEA2, UBE2R2, SHISA5, PAXIP1, HIKESHI, GAS2L3, TMEM219, TFEC, EFCAB14
